GATAD2A (GATA zinc finger domain containing 2A)
Homo sapiens, ChEA3 tissue library, pancreas

Content: genes co-expressed with the factor in samples of this tissue

Co-expressed genes (300):
HNRNPUL1, GIT1, ZNF777, SETD1A, CIZ1, KHSRP, STRN4, SH3GL1, GTF2F1, WIZ, CREBBP, PPP6R1, AC005943.2, RALY, ZNF362, SAFB, CHERP, CHMP4B, RP11-603B24.2, ELL, NACC1, ELF4, PPP1R9B, SART1, TAF4,
GMEB2, SGTA, RAVER1, FBXL14, BRPF1, R3HDM4, RAPGEF1, ZNF628, MAP7D1, EEF2, MED26, TRAF3, AXIN1, PTBP1, FBRS, HNRNPD, UPF1, KLF16, DAZAP1, MAML1, MAP3K3, TET3, PPP1R18, WDR1, AP2A1,
RBM38, CTDP1, SP2, TLE3, DDX54, PKN1, GJD3, FAM53B, RNF40, BCL2L2-PABPN1, ZC3H18, GRK6, HK1, MYH9, POM121, CSNK1G2, SMARCD2, CHAF1A, DIAPH1, CCAR2, ARHGDIA, TLNRD1, GUCD1, ZBTB45, UBXN6,
BRD1, NCK2, COTL1, VASP, ATAD3A, YBX3, HIRA, BICD2, CSK, LSM14B, ZNF598, AP3D1, STK40, ZNF787, ELK3, HNRNPM, DNMT1, RRP1B, MLLT1, ZYX, ILF3, UBALD2, TNIP2, GSK3A, IRF2BP1,
XPO6, PANX2, RPTOR, FLII, GNB2, TCF3, PPP1R26, XAB2, CTTN, RGS19, DEF6, AKAP8, AATF, CNOT3, AL034550.1, RAB5C, NELFB, MARK4, YY1, SKI, NOP53, ZNF296, USF2, SF3B2, PRKCSH,
ZNF768, IRAK1, KLF3, SCAF1, SH2B2, ZFAND3, EHD1, AC012358.4, FOXK2, SH3KBP1, NADK, PTPN12, STK24, ZNF574, YTHDF1, ERF, THAP4, MICAL2, SF1, KHDRBS1, CCDC88C, ZNF496, SCYL1, HOMER3, RAB35,
BAZ1A, ZMYND19, MIDN, ZNF865, ANP32B, SETD1B, GTPBP1, MAP2K2, ZNF358, REXO1, DDX42, MEF2D, ITPK1, DUSP7, TSC22D4, PRRC2A, ZBED4, GFI1, CARM1, GMIP, SRRT, RCC2, LMNB2, LIMK1, SH3BP1,
PRX, PDAP1, TGFB1, CNN2, SAMD1, AIF1L, ABHD8, ZNF319, CDC42EP4, SPINDOC, AKT1S1, CIC, TEAD4, RNF166, RASA3, STK10, C19orf47, SERTAD2, CCDC97, BCL2L1, CTB-50L17.10, CENPB, CRTC2, ZSWIM9, IKBKG,
RBM15B, TBC1D10B, DEK, RBM42, MYO9B, RP11-641D5.1, PPM1F, NCLN, JDP2, TPM4, RIPOR1, PATL1, HDGF, CCNK, EEF1D, RIN3, PXDC1, KIF1C, ALG1L13P, ZER1, IRS1, IKBKGP1, HNRNPAB, ZNF213, MAP2K3,
PRMT2IP, ZC3H4, PSMD3, SF3A2, AP1B1, MEOX1, INCENP, CBX4, WDR26, CYTH1, EIF4H, SMPD4, UBQLN4, TPM3, DGKD, MOB1A, AKT1, PITPNM2, PPP5C, AP5B1, WWP2, CALM3, PABPC1, HSD17B1P1, ERBIN,
EP400, NUCLEOLIN, CTC-281F24.5, RBL1, KMT5A, MICALL1, RAC2, LMNB1, NR1H2, FUS, SEPTIN9, RUNX1, RANBP3, TUBGCP3, NHERF2, LETM1, CACTIN, TAF5L, SFPQ, ORAI1, TMEM201, MTMR1, RPL28, TRIP6, E2F3,
MAP1S, EPS15L1, ANK1, DAGLA, LPAR5, ZNF512B, BANP, HCFC1, GPSM3, TCOF1, METRNL, TRIM26, DNAJC5, ABL1, GLIS2, PABPC4, ZNF646, CAPN1, SH3TC2, TOMM40, QRICH1, MARK2, PLEKHO1, KIF15, ARHGDIB
